# DZIP1 (DAZ interacting zinc finger protein 1)

Organism: Homo sapiens
Source: ChEA3 tissue library, lymphatic
Content: genes co-expressed with the factor in samples of this tissue

Co-expressed genes (300):
LIMA1 DDR2 CYBRD1 DPYSL3 BICC1 RAB23 CALD1 SOX13 PLEKHA4 NTM FSTL1 PDZRN3 TEAD1 DNALI1 HNMT POGLUT3 BOC STS ANTXR1 PPP1R3C PTPN21 FHL2 IGFBP5 MAP4K3 CHST3
NET1 FAM149A PDE5A EDNRA PARVA PRRX1 AMOTL2 SEPTIN8 BCL2L2 LRP11 RAB34 PDE1A ADAMTS12 EDIL3 ARPIN HMGCLL1 SPARC MITF PKD2 KANK2 DBNDD2 TEAD3 FGF7 WLS ZNF423
BTC PRRX2 FBLN1 LUM OCRL ASPH SYNPO2 YBX3 MEIS3 FERMT2 TPM1 CACHD1 EBF2 HOXC9 GGTA1P RBFOX2 ZBTB47 RP5-1052I5.2 SGCD SULF1 FZD7 TPBG SNAI2 BNC2 LAPTM4A
EGFR PALLD GASK1A PHLDB2 MARVELD1 VCL CDC42EP4 FREM1 SLC66A1LP CTHRC1 RCAN2 ITSN1 RNF180 ANXA4 PDLIM5 COL6A2 PCDH18 PDLIM4 ZFPM2 HOXC6 OLFML3 S100A13 EFEMP2 PRDM6 EPB41L1
CRTAP IRAG1 NHS TRIP6 PHLDB1 SGCB CHRDL1 PTPRM LGI2 CALHM5 LGALSL PPP2CB PALM2AKAP2 OSBPL1A LRATD1 FZD1 FAM13C SFRP1 SNCG PPP1R12B TCEAL9 PDGFC KIF13A KITLG ADAMTSL1
TWSG1 THBS2 TMEM47 MRAS TCEAL7 ZMYND11 LGI4 COL6A1 FKBP7 SPRED1 ADGRA3 NFIX PICALM ISLR TIMP2 LRIG3 CAP2 DNAJB5 MFAP5 ANO1 RAB13 GSTM5 EN1 HECTD2 EPS8
HR C1orf54 SMARCA1 TGFB1I1 GAREM1 RP11-834C11.12 ITGB5 CAMSAP2 IL20RA HEPH SERTAD4 SPATS2L AC013461.1 CYP4Z1 SETD3 PDLIM7 PTPN12 GEM FHL1 MEIS3P2 KIRREL1 ME3 F13A1 COX7A1 HEY2
ATN1 PCP4L1 AOC3 MYLK CCDC102B LHFPL6 PARM1 VIT CC2D2A KIF7 MMP14 C1QTNF3 PLEKHH2 RAB2A TRAM1 SCARA3 RND3 CTSF SH3PXD2B ITGBL1 HOXC8 MSRB3 ANKRD29 PTPRU TMEM132C
GARNL3 DLC1 DNAAF9 CSRP2 ROBO3 KLHL13 EPHA3 TRIP10 CRIP2 PAM PRKAA2 TRPC1 SH2D4A CCDC8 ANK2 JAM3 ZFYVE21 PCYOX1 FGFR1 CHN1 ADCY5 ABCA8 ANO6 CPXM2 PDGFRB
PLAAT1 TRDN PDLIM3 PPL ADGRL3 PDZRN4 COL14A1 LTBP2 GOLGA5 FILIP1L PDE3A ADAM33 CSDE1 GLT8D2 ZNF300P1 CCN1 GPNMB C1orf226 TM9SF3 ZNRF3 REM1 COL6A3 TMEM43 PALM TGFB3
TRPC4 CCDC3 BAG2 FAM229B CIMAP3 DSTN FUBP3 RSPO3 SPARCL1 SORBS1 SCN4B NEK11 COL12A1 NBL1 PCGF2 TBX15 PARD3B ARRDC4 MEIS3P1 LCA5 SH3D19 THRA FBLIM1 FBLN2 C1orf198
LEPROT DTNA CCDC80 DMRT3 BOD1 MDFI PPIC P3H3 RP11-136C24.3 IL33 GABRE MYOZ1 EPAS1 ALDH1L2 CYP4B1 IGFBP6 MEOX2 PALMD ID4 CXCL14 ECM2 ARHGAP20 IGFBP3 ZNF664 TBX18
